# actin cytoskeleton organization (GO:0030036)

Organism: Mus musculus
Source: miEAA, GO Annotations indirect mature

microRNAs (209):
mmu-let-7a-5p, mmu-let-7b-5p, mmu-let-7c-5p, mmu-let-7d-5p, mmu-let-7e-5p, mmu-let-7f-5p, mmu-let-7g-5p, mmu-let-7i-5p, mmu-miR-103-3p, mmu-miR-105, mmu-miR-10a-5p, mmu-miR-10b-5p, mmu-miR-1188-5p, mmu-miR-1192, mmu-miR-1194, mmu-miR-1195, mmu-miR-1197-3p, mmu-miR-1199-5p, mmu-miR-124-3p, mmu-miR-124-5p, mmu-miR-125b-1-3p, mmu-miR-1264-3p, mmu-miR-126a-5p, mmu-miR-127-3p, mmu-miR-128-3p,
mmu-miR-129-1-3p, mmu-miR-129-2-3p, mmu-miR-129-5p, mmu-miR-133a-3p, mmu-miR-134-5p, mmu-miR-136-5p, mmu-miR-137-3p, mmu-miR-138-5p, mmu-miR-139-5p, mmu-miR-141-3p, mmu-miR-142a-5p, mmu-miR-143-3p, mmu-miR-144-3p, mmu-miR-145a-5p, mmu-miR-148a-3p, mmu-miR-149-5p, mmu-miR-150-5p, mmu-miR-151-5p, mmu-miR-155-5p, mmu-miR-15a-5p, mmu-miR-17-5p, mmu-miR-181a-5p, mmu-miR-185-5p, mmu-miR-1892, mmu-miR-1894-5p,
mmu-miR-1896, mmu-miR-1903, mmu-miR-190a-5p, mmu-miR-194-5p, mmu-miR-1943-5p, mmu-miR-1954, mmu-miR-1961, mmu-miR-199a-5p, mmu-miR-19b-3p, mmu-miR-1a-3p, mmu-miR-1b-3p, mmu-miR-1b-5p, mmu-miR-200a-3p, mmu-miR-200b-3p, mmu-miR-202-3p, mmu-miR-205-5p, mmu-miR-2136, mmu-miR-218-5p, mmu-miR-223-3p, mmu-miR-24-3p, mmu-miR-26a-5p, mmu-miR-290a-5p, mmu-miR-291a-3p, mmu-miR-292a-5p, mmu-miR-294-3p,
mmu-miR-295-3p, mmu-miR-297a-5p, mmu-miR-297b-3p, mmu-miR-298-5p, mmu-miR-301b-3p, mmu-miR-302a-3p, mmu-miR-302b-3p, mmu-miR-302d-3p, mmu-miR-3064-5p, mmu-miR-3065-5p, mmu-miR-3071-5p, mmu-miR-3072-3p, mmu-miR-3076-5p, mmu-miR-3077-3p, mmu-miR-3084-3p, mmu-miR-3085-3p, mmu-miR-3089-5p, mmu-miR-3093-5p, mmu-miR-3095-3p, mmu-miR-30e-5p, mmu-miR-31-5p, mmu-miR-3100-5p, mmu-miR-3102-3p, mmu-miR-3106-5p, mmu-miR-3110-5p,
mmu-miR-320-3p, mmu-miR-324-3p, mmu-miR-329-3p, mmu-miR-330-5p, mmu-miR-335-3p, mmu-miR-335-5p, mmu-miR-339-5p, mmu-miR-340-5p, mmu-miR-342-3p, mmu-miR-343, mmu-miR-344d-3p, mmu-miR-344e-3p, mmu-miR-3470a, mmu-miR-3471, mmu-miR-3472, mmu-miR-3473a, mmu-miR-3473c, mmu-miR-3473d, mmu-miR-3474, mmu-miR-34a-5p, mmu-miR-34b-3p, mmu-miR-34b-5p, mmu-miR-34c-5p, mmu-miR-3572-3p, mmu-miR-362-3p,
mmu-miR-375-3p, mmu-miR-377-3p, mmu-miR-383-5p, mmu-miR-410-3p, mmu-miR-425-5p, mmu-miR-431-5p, mmu-miR-466a-3p, mmu-miR-466b-3p, mmu-miR-466c-3p, mmu-miR-466d-3p, mmu-miR-466d-5p, mmu-miR-466e-3p, mmu-miR-466f-3p, mmu-miR-466h-5p, mmu-miR-466i-3p, mmu-miR-466i-5p, mmu-miR-466j, mmu-miR-466k, mmu-miR-466l-3p, mmu-miR-466l-5p, mmu-miR-466m-3p, mmu-miR-466m-5p, mmu-miR-466n-3p, mmu-miR-466n-5p, mmu-miR-466o-3p,
mmu-miR-466p-3p, mmu-miR-466q, mmu-miR-467f, mmu-miR-467g, mmu-miR-493-3p, mmu-miR-494-3p, mmu-miR-495-3p, mmu-miR-5099, mmu-miR-5101, mmu-miR-5104, mmu-miR-511-3p, mmu-miR-5125, mmu-miR-5127, mmu-miR-5135, mmu-miR-541-5p, mmu-miR-546, mmu-miR-568, mmu-miR-582-5p, mmu-miR-590-3p, mmu-miR-665-3p, mmu-miR-668-3p, mmu-miR-669a-3-3p, mmu-miR-669a-3p, mmu-miR-669b-5p, mmu-miR-669c-3p,
mmu-miR-669e-5p, mmu-miR-669f-3p, mmu-miR-669m-3p, mmu-miR-669m-5p, mmu-miR-669n, mmu-miR-669o-3p, mmu-miR-672-3p, mmu-miR-674-5p, mmu-miR-677-5p, mmu-miR-690, mmu-miR-694, mmu-miR-6951-3p, mmu-miR-7013-3p, mmu-miR-7042-5p, mmu-miR-706, mmu-miR-7078-3p, mmu-miR-709, mmu-miR-710, mmu-miR-7116-3p, mmu-miR-712-5p, mmu-miR-7229-3p, mmu-miR-741-3p, mmu-miR-758-3p, mmu-miR-760-5p, mmu-miR-762,
mmu-miR-7b-5p, mmu-miR-804, mmu-miR-875-5p, mmu-miR-876-5p, mmu-miR-882, mmu-miR-883a-3p, mmu-miR-883b-3p, mmu-miR-9-5p, mmu-miR-98-5p
